Curated Gene Ontology annotations of one organism
Evidence codes: EXP inferred from experiment; IDA direct assay; ISS sequence or structural similarity; NAS non-traceable author statement; TAS traceable author statement

cell body (cellular component, GO:0044297)
- ACTA1 (Actin, alpha skeletal muscle): located in, ISS (part of mesenchymal stem cell)

cytoplasm (cellular component, GO:0005737)
- RPS3A (Small ribosomal subunit protein eS1): located in, ISS
- RPL35 (Large ribosomal subunit protein uL29): located in, ISS
- RPL30 (Large ribosomal subunit protein eL30): located in, ISS
- TXN (Thioredoxin): located in, ISS
- HSP90AA1 (Histidine kinase/HSP90-like ATPase domain-containing protein): located in, ISS
- EIF4E (Eukaryotic translation initiation factor 4E): located in, ISS
- ACTA1: located in, ISS (part of mesenchymal stem cell)

cytoskeleton (cellular component, GO:0005856)
- ACTG1 (Actin, cytoplasmic 2): located in, ISS

dense body (cellular component, GO:0097433)
- ACTG1: located in, ISS

extracellular matrix (cellular component, GO:0031012)
- TGFB3 (Transforming growth factor beta-3 proprotein): located in, ISS

extracellular region (cellular component, GO:0005576)
- Q53B47 (Short neurotoxin OH-5): located in, EXP PMID:15302536
- P82966 (Kunitz-type serine protease inhibitor): located in, EXP PMID:11350064
- Q2VBN5 (Beta-cardiotoxin CTX21): located in, ISS
- Q53B54 (Long neurotoxin OH-17): located in, EXP PMID:15302536
- Q69CK0 (Beta-cardiotoxin CTX27): located in, EXP PMID:17616557
- P82662 (Alpha-elapitoxin-Oh2b): located in, EXP PMID:9920740
- B6RLX2 (Kunitz-type serine protease inhibitor TCI): located in, EXP PMID:18582511
- B6S2X2 (Cathelicidin-related peptide Oh-Cath): located in, ISS
- Q53B49 (Short neurotoxin OH-35): located in, EXP PMID:24297900
- P81383 (L-amino-acid oxidase): located in, EXP PMID:2044840; located in, IDA PMID:17543361
- TXN: located in, ISS
- P83302 (Neurotoxin Oh9-1): located in, EXP PMID:12056805
- Q2VBP5 (Long neurotoxin LNTX22): located in, EXP PMID:16689684
- Q53B52 (Short neurotoxin OH-26): located in, EXP PMID:15302536
- P01386 (Long neurotoxin 2): located in, EXP PMID:4198767
- P80965 (Long neurotoxin OH-5): located in, EXP PMID:9163519
- Q53B58 (Alpha-elapitoxin-Oh3a): located in, IDA PMID:35341214; located in, EXP PMID:15302536
- Q2VBP4 (Long neurotoxin LNTX28): located in, EXP PMID:24297900
- Q2VBN8 (Beta-cardiotoxin CTX9): located in, EXP PMID:24297900
- Q53B57 (Long neurotoxin OH-56): located in, EXP PMID:24297900
- A8N286 (Haditoxin): located in, EXP PMID:20071329
- P01412 (Weak toxin DE-1): located in, EXP PMID:881163
- Q2VBN2 (Weak neurotoxin WNTX34): located in, EXP PMID:24297900
- Q53B53 (Long neurotoxin OH-34): located in, EXP PMID:15302536
- P01387 (Long neurotoxin 1): located in, EXP PMID:4198767
- P80156 (Long neurotoxin 4): located in, EXP PMID:8447823

filopodium (cellular component, GO:0030175)
- ACTA1: located in, ISS (part of mesenchymal stem cell)

focal adhesion (cellular component, GO:0005925)
- ACTG1: located in, ISS

host extracellular region (cellular component, GO:0043655)
- A3R0T9 (Zinc metalloproteinase-disintegrin-like ohagin): located in, NAS PMID:17337026

lamellipodium (cellular component, GO:0030027)
- ACTA1: located in, ISS (part of mesenchymal stem cell)

membrane (cellular component, GO:0016020)
- GNA11 (Guanine nucleotide-binding protein subunit alpha): located in, ISS (part of retina; part of pineal body)

mitochondrial inner membrane (cellular component, GO:0005743)
- MT-CYB (Cytochrome b): located in, ISS

nucleus (cellular component, GO:0005634)
- PROX1 (Prospero domain-containing protein): located in, ISS
- RPS3A: located in, ISS
- TXN: located in, ISS
- HSP90AA1: located in, ISS
- ACTR6 (Actin-related protein 6): located in, ISS

perinuclear region of cytoplasm (cellular component, GO:0048471)
- EIF4E: located in, ISS

photoreceptor outer segment (cellular component, GO:0001750)
- GNA11: located in, ISS (part of retina)

plasma membrane (cellular component, GO:0005886)
- ACTG1: located in, ISS

small-subunit processome (cellular component, GO:0032040)
- RPS3A: part of, ISS

DNA binding (molecular function, GO:0003677)
- P81383: enables, IDA PMID:9304806

DNA-binding transcription factor binding (molecular function, GO:0140297)
- EIF4E: enables, ISS

L-amino-acid oxidase activity (molecular function, GO:0001716)
- P81383: enables, EXP PMID:2044840; enables, IDA PMID:9304806; enables, IDA PMID:17543361

L-lysine oxidase activity (molecular function, GO:0050029)
- P81383: enables, EXP PMID:2044840

L-phenylalaine oxidase activity (molecular function, GO:0106329)
- P81383: enables, EXP PMID:2044840

acetylcholine receptor inhibitor activity (molecular function, GO:0030550)
- Q53B58: enables, IDA PMID:35341214

enzyme binding (molecular function, GO:0019899)
- EIF4E: enables, ISS

eukaryotic initiation factor 4G binding (molecular function, GO:0031370)
- EIF4E: enables, ISS

flavin adenine dinucleotide binding (molecular function, GO:0050660)
- P81383: enables, IDA PMID:2619759

identical protein binding (molecular function, GO:0042802)
- TGFB3: enables, ISS

ion channel inhibitor activity (molecular function, GO:0008200)
- Q53B58: enables, IDA PMID:35341214

metalloendopeptidase activity (molecular function, GO:0004222)
- A3R0T9: enables, IDA (has input UniProtKB:P02671) PMID:17337026

serine-type endopeptidase inhibitor activity (molecular function, GO:0004867)
- P82966: enables, IDA PMID:11350064

toxin activity (molecular function, GO:0090729)
- P81383: enables, IDA PMID:9304806
- Q53B58: enables, IDA PMID:35341214

transforming growth factor beta binding (molecular function, GO:0050431)
- TGFB3: enables, ISS

type I transforming growth factor beta receptor binding (molecular function, GO:0034713)
- TGFB3: enables, ISS

type II transforming growth factor beta receptor binding (molecular function, GO:0005114)
- TGFB3: enables, ISS

type III transforming growth factor beta receptor binding (molecular function, GO:0034714)
- TGFB3: enables, ISS

zinc ion binding (molecular function, GO:0008270)
- A3R0T9: enables, TAS PMID:17337026

cell-cell junction organization (biological process, GO:0045216)
- TGFB3: involved in, ISS

defense response to bacterium (biological process, GO:0042742)
- B6S2X2: involved in, ISS

defense response to fungus (biological process, GO:0050832)
- B6S2X2: involved in, ISS

detection of hypoxia (biological process, GO:0070483)
- TGFB3: involved in, ISS

face morphogenesis (biological process, GO:0060325)
- TGFB3: involved in, ISS

innate immune response (biological process, GO:0045087)
- B6S2X2: involved in, NAS PMID:18620012

killing of cells of another organism (biological process, GO:0031640)
- B6S2X2: involved in, ISS
- P81383: involved in, IDA PMID:9304806; involved in, IDA PMID:21059402

mRNA stabilization (biological process, GO:0048255)
- VIP (Glucagon / GIP / secretin / VIP family domain-containing protein): involved in, ISS

mesenchyme migration (biological process, GO:0090131)
- ACTA1: involved in, ISS

negative regulation of cell population proliferation (biological process, GO:0008285)
- TGFB3: involved in, ISS

negative regulation of macrophage cytokine production (biological process, GO:0010936)
- TGFB3: involved in, ISS

positive regulation of DNA binding (biological process, GO:0043388)
- TXN: involved in, ISS

positive regulation of DNA-templated transcription (biological process, GO:0045893)
- TGFB3: involved in, ISS

positive regulation of cell population proliferation (biological process, GO:0008284)
- TGFB3: involved in, ISS

positive regulation of collagen biosynthetic process (biological process, GO:0032967)
- TGFB3: involved in, ISS

positive regulation of epithelial to mesenchymal transition (biological process, GO:0010718)
- TGFB3: involved in, ISS

positive regulation of gene expression (biological process, GO:0010628)
- ACTA1: involved in, ISS (has input UniProtKB:E1C3A6)

prolactin secretion (biological process, GO:0070459)
- VIP: involved in, ISS

response to antibiotic (biological process, GO:0046677)
- HSP90AA1: involved in, ISS

response to cold (biological process, GO:0009409)
- HSPD1 (60 kDa heat shock protein, mitochondrial): involved in, ISS
- HSP90AA1: involved in, ISS

response to heat (biological process, GO:0009408)
- HSP90AA1: involved in, ISS

response to hypoxia (biological process, GO:0001666)
- TGFB3: involved in, ISS

response to progesterone (biological process, GO:0032570)
- TGFB3: involved in, ISS

response to radiation (biological process, GO:0009314)
- TXN: involved in, ISS

ribosomal small subunit biogenesis (biological process, GO:0042274)
- RPS3A: involved in, ISS

salivary gland morphogenesis (biological process, GO:0007435)
- TGFB3: involved in, ISS

skeletal muscle satellite cell migration (biological process, GO:1902766)
- RHOC (Rho-related GTP-binding protein RhoC): involved in, ISS

transforming growth factor beta receptor signaling pathway (biological process, GO:0007179)
- TGFB3: involved in, ISS

venom-mediated fibrinogenolysis (biological process, GO:0044485)
- A3R0T9: involved in, IDA in interaction with taxon 9606 PMID:17337026

venom-mediated hemorrhage (biological process, GO:0044358)
- A3R0T9: involved in, IDA in interaction with taxon 9606 PMID:17337026

venom-mediated perturbation of signal transduction (biological process, GO:0044509)
- Q53B58: involved in, IDA PMID:35341214

venom-mediated suppression of platelet aggregation (biological process, GO:0044477)
- A3R0T9: involved in, IDA in interaction with taxon 9606 PMID:17337026

wound healing, spreading of cells (biological process, GO:0044319)
- RHOC: involved in, ISS

Organism: Ophiophagus hannah
